Signature: non-small cell squamous cell lung carcinoma
Species: Homo sapiens
Database: PTMsigDB
Category: disease-associated sites curated by PhosphoSitePlus

Proteins with sites that go up (9):
- AKT1 (AKT serine/threonine kinase 1): S473 up; PMID 20008839
- DPYSL2 (dihydropyrimidinase like 2): S522 up; PMID 26555036
- EGFR (epidermal growth factor receptor): Y869 up; PMID 16505275
- EIF4E (eukaryotic translation initiation factor 4E): S209 up; PMID 20008839
- HMOX1 (heme oxygenase 1): K243-ac up; K256-ac up
- INSIG1 (insulin induced gene 1): S207 up; PMID 33842305
- INSIG2 (insulin induced gene 2): S151 up; PMID 33842305
- IQGAP1 (IQ motif containing GTPase activating protein 1): S480 up; PMID 31431460
- PCK1 (phosphoenolpyruvate carboxykinase 1): S90 up; PMID 33842305

Proteins with sites that go down (1):
- PRKAA1 (protein kinase AMP-activated catalytic subunit alpha 1): T183 down; PMID 25679763
